Organism: Rattus norvegicus
Source: miEAA, GO Annotations indirect mature

microRNAs (15):
rno-let-7a-5p, rno-let-7d-5p, rno-let-7e-5p, rno-miR-138-5p, rno-miR-140-5p, rno-miR-145-5p, rno-miR-200a-3p, rno-miR-206-3p, rno-miR-29b-1-5p, rno-miR-30e-5p, rno-miR-34a-5p, rno-miR-433-3p, rno-miR-494-3p, rno-miR-93-5p, rno-miR-9a-5p

microRNA set: positive regulation of macroautophagy (GO:0016239)
